Organism: Homo sapiens
Source: NetPath, ConsensusPathDB

Genes (454):
RAC1, RICTOR, PTEN, RIPK1, VIM, CASKIN2, HAT1, SFPQ, USP6NL, RPS6KA5, PTPRE, PLSCR1, ASAP1, KRT7, AFAP1L2, ABL2, CAV2, ACTR3, CEBPB, ESYT1, MAP3K2, HIPK2, CSK, STX4, SPRY2,
GRB10, LYN, DCBLD2, PRKAA1, SERPINB3, PIK3CD, GRB7, CDC42, CREB1, RPS6KB1, PKM, CSTB, MYO6, BCAR3, FRK, TP53, SLITRK6, IL17RD, PIAS3, RPS6KA1, TOLLIP, MAP2K7, CDH3, WASL, CDK2,
TGIF1, SDC3, GIT2, TAGLN2, LDLR, EPHA2, DDX3X, GRB14, LIMD1, PLEKHA6, ARHGEF5, SMAD3, CDK5, PIK3R1, OTUD6B, SRC, SP1, EPHA4, PIK3CG, SNX5, ANXA1, LDHA, EEF1A1, CYSRT1, CRK,
GAB1, RBM3, STAT1, KIT, MYL12B, TNK2, STAM, ASB15, CCDC50, GIT1, VAV3, PTPN23, PKP3, MAPK7, CTBP1, RIN1, CRKL, UBASH3B, MVP, PHLPP1, RALB, GAREM1, VPS16, ATXN2, STK11,
MAP2K2, ACTN4, FOS, C11orf52, AHCYL1, SHC1, ITCH, IQGAP1, SMU1, PRP4K, SCRIB, FLOT1, PRKAR1A, SH3GL2, HSPE1, FYN, PFN1, RBBP7, PTPRK, GRB2, JAK2, SDC1, ELF3, PRKAA2, PRKCB,
ERBIN, HNRNPA1, SOCS3, TOM1, EIF4EBP1, ITGB1, KRAS, TRIM24, APLP2, NCK2, ITGA3, PLEKHN1, DDX6, LCK, RACGAP1, TRIP6, CLTC, BAD, PRKCD, MCF2, SMAD2, CTTN, EPN1, SH3KBP1, DYRK3,
CBL, MET, MAPK9, RAP1A, ANXA2, KLF11, BAIAP2L1, MYC, DSG2, PTK2B, ADAM9, PXN, FOXO1, SPART, EPPK1, ACTR2, MAPK3, COL17A1, APPL2, TKT, PKP4, PHLDB2, PDZD11, ABI1, CALM3,
ACP1, CDH1, PTK6, KRT8, WBP2, PKP2, PTPRF, GJA1, PIK3R3, ARHGEF4, EPS8, RPLP0, HUWE1, PITPNA, EFNB2, ARF4, AKT1, JUND, CLTA, TFRC, RAF1, PARD3, CDV3, SLC12A7, ACTN1,
PRKD1, ALB, HNRNPDL, PAK1, NEDD9, DYRK4, CAVIN1, HNRNPR, STAMBP, RPS2, PDLIM1, PPP1R14B, MTA2, H3-4, BRAF, RBCK1, GSK3A, PDPK1, AHNAK, DOCK4, EGF, SNRPD2, ATF1, TJP2, ARHGAP42,
ACTA2, RPL30, ASAP3, NOS3, ENO1, RGS16, PTPN1, DYRK1B, JUN, SRI, DAB2, HIP1, PDGFRB, ARHGAP32, AP2S1, AP2B1, PLCG2, ITLN2, EPHB4, IRS2, SDC4, CBLB, SOS1, RALBP1, TNIP1,
ZDHHC5, PTPN12, DYNLL1, ANXA4, RHOA, S100A11, TYK2, USP31, EPS15, CTNND1, PTTG1IP, TOM1L2, TOM1L1, NCK1, ELK1, RALGDS, ARHGAP35, ARHGAP5, S100A14, JAK1, MPRIP, ATP5F1C, CTNNAL1, EPHA1, LPP,
PHPT1, PKN2, CYLD, KRT6A, SHB, MAP2K3, MAP3K14, FLNB, NECTIN1, BCL2, STAT5B, CBLC, KRT17, CAVIN2, EPHB2, PDLIM4, STAT3, PTPRA, PEBP1, REPS2, CALM1, PIK3CB, HIPK3, PDCD6IP, INSR,
DOK2, NEDD4, ZPR1, KRT18, ERBB3, ZFYVE16, PRKCI, VAV2, MAPK8, CAV1, SH3BGRL, ERRFI1, MAP3K1, S100A10, GSN, EPN2, PGAM1, SDCBP, FRS2, SOCS1, PTPN6, RAB5A, STIP1, EPHB1, GRK2,
RASA1, ENSA, TNS1, MYH9, ADAM17, PYGB, TNS2, KRT5, PIK3C2B, RPS6KA3, STAT2, AP2A1, EGFR, RPS10, PLCG1, DOCK1, AXL, SIRPA, MAPK14, MARVELD2, CRIM1, MAP3K3, FOXO4, MAP4K5, CEBPA,
TFG, MAP3K4, CDH2, MAP2K5, LAPTM4A, CALD1, ABL1, RPS6KA2, VASP, MT-CO2, UBB, ELMO2, SLC38A2, PTPN11, ARAF, EPHB3, CC2D1A, PRKCZ, MAPK1, SLC5A5, INPPL1, PLD1, STAT5A, MINK1, HGS,
DNM1, NCOA3, CALCOCO2, CASP9, TNS3, EIF4G1, PTPRR, DSP, NFKB1, KIRREL1, SPRY4, SH3GL3, PIK3R2, PTK2, MAP2K1, YWHAZ, PIK3CA, JUP, PRKCA, CSF1R, GPRC5A, DLG3, MTOR, STAM2, KHDRBS1,
SOS2, ALDOA, HTT, SPRY1, MAGI1, MPZL1, GSK3B, PLCE1, DYRK1A, HDAC1, ATP1A1, SPRY3, APPL1, ITSN2, TLN1, PLEKHA5, ARHGEF7, HRAS, FLOT2, EEF1A2, ARAP1, PLEC, CD59, PTPN18, ANKS1A,
PRKX, VAV1, ERBB2, BCAR1, ITGB4, ACTB, ANTXR1, PPP2R3A, SCAMP3, VCL, DAPP1, CFL1, TRIM29, LSR, SNX33, CDK1, DOK1, TNS4, SH2B1, SLC25A6, PLD2, EPN3, APP, BAIAP2, CALM2,
KIAA1217, RELA, RPS27L, FRS3

Pathway: EGFR1
